Organism: Homo sapiens
Source: Harmonizome dataset GO Biological Process Annotations 2015
Set type: biological process

Genes (62):
- ADGRL1 (adhesion G protein-coupled receptor L1)
- AGRN (agrin)
- ANAPC2 (anaphase promoting complex subunit 2)
- ARHGEF15 (Rho guanine nucleotide exchange factor 15)
- ASIC2 (acid sensing ion channel subunit 2)
- BDNF (brain derived neurotrophic factor)
- C1QL3 (complement C1q like 3)
- CAMK1 (calcium/calmodulin dependent protein kinase I)
- CAMK2B (calcium/calmodulin dependent protein kinase II beta)
- CBLN1 (cerebellin 1 precursor)
- CBLN2 (cerebellin 2 precursor)
- CDC20 (cell division cycle 20)
- CDC42 (cell division cycle 42)
- CHRNB2 (cholinergic receptor nicotinic beta 2 subunit)
- CTNNA2 (catenin alpha 2)
- CUX2 (cut like homeobox 2)
- DAB2IP (DAB2 interacting protein)
- DISC1 (DISC1 scaffold protein)
- DRD2 (dopamine receptor D2)
- EPHB1 (EPH receptor B1)
- EPHB2 (EPH receptor B2)
- EPHB3 (EPH receptor B3)
- ETV5 (ETS variant transcription factor 5)
- FRMPD4 (FERM and PDZ domain containing 4)
- GHRL (ghrelin and obestatin prepropeptide)
- GHSR (growth hormone secretagogue receptor)
- GPRASP3 (G protein-coupled receptor associated sorting protein family member 3)
- GRIN1 (glutamate ionotropic receptor NMDA type subunit 1)
- IGSF9 (immunoglobulin superfamily member 9)
- KLK8 (kallikrein related peptidase 8)
- LRRC4 (leucine rich repeat containing 4)
- LRRC4B (leucine rich repeat containing 4B)
- MECP2 (methyl-CpG binding protein 2)
- MEF2C (myocyte enhancer factor 2C)
- MUSK (muscle associated receptor tyrosine kinase)
- NCAN (neurocan)
- NECTIN1 (nectin cell adhesion molecule 1)
- NEDD4 (NEDD4 E3 ubiquitin protein ligase)
- NEURL1 (neuralized E3 ubiquitin protein ligase 1)
- NEUROD2 (neuronal differentiation 2)
- NLGN1 (neuroligin 1)
- NLGN2 (neuroligin 2)
- NLGN3 (neuroligin 3)
- NRXN1 (neurexin 1)
- NRXN3 (neurexin 3)
- OXT (oxytocin/neurophysin I prepropeptide)
- OXTR (oxytocin receptor)
- PDLIM5 (PDZ and LIM domain 5)
- PTK2 (protein tyrosine kinase 2)
- RAB17 (RAB17, member RAS oncogene family)
- RELN (reelin)
- ROBO2 (roundabout guidance receptor 2)
- SHANK3 (SH3 and multiple ankyrin repeat domains 3)
- SIX1 (SIX homeobox 1)
- SIX4 (SIX homeobox 4)
- SLIT1 (slit guidance ligand 1)
- SRPX2 (sushi repeat containing protein X-linked 2)
- SYNDIG1 (synapse differentiation inducing 1)
- THBS2 (thrombospondin 2)
- UBE2V2 (ubiquitin conjugating enzyme E2 V2)
- WNT5A (Wnt family member 5A)
- WNT7A (Wnt family member 7A)

Gene list: regulation of synapse organization
Any process that modulates the physical form of a synapse, the junction between a neuron and a target (neuron, muscle, or secretory cell). (Gene Ontology, GO_0050807)
Link: http://amigo.geneontology.org/amigo/term/GO:0050807
